Nocturnal hypoventilation
Homo sapiens, DisGeNET, all sources

UMLS: C1843643
Class: Finding

Score 0.1 to 0.3 (14):
ACTA1, CFL2, COL6A1, COL6A2, COL6A3, MYH7, NEB, TPM2, TTN, KLHL41, LMOD3, SELENON, FKRP, SLC52A3
